# Primary prcs, Muller glia

Organism: Mus musculus
Source: singleCellBase
Tissue: Muller glia

Markers, PMID 33004674 (2):
- Ccnd2 (cyclin D2)
- Fgf15 (fibroblast growth factor 15)

Papers: Gene regulatory networks controlling vertebrate retinal regeneration
